Organism: Caenorhabditis elegans
Source: WormEnrichr library GO Biological Process AutoRIF
Set type: genes linked to the term through PubMed papers that mention both

Genes (16):
pop-1, spd-2, ceh-19, lin-14, pha-4, eya-1, madd-2, fozi-1, ceh-34, unc-40, lin-28, flp-2, unc-73, egl-15, nfm-1, mab-5

Set: striated muscle cell differentiation (GO:0051146)
